PIGC (Homo sapiens): relations recorded in MSigDB transcription factor motif sets

PIGC has its expression controlled by ELK1; GABPA; GABPB2; STAT1.